# Osteogenesis imperfecta type 3 ORPHA:216812

Organism: Homo sapiens
Source: Enrichr library Orphanet Augmented 2021
Set type: genes associated with a disease
Resource: http://www.orphadata.org/

Genes (107):
- ADAMTS12 (ADAM metallopeptidase with thrombospondin type 1 motif 12)
- ADAMTS7 (ADAM metallopeptidase with thrombospondin type 1 motif 7)
- ADAMTSL1 (ADAMTS like 1)
- AMOTL2 (angiomotin like 2)
- ANGPTL2 (angiopoietin like 2)
- ANTXR1 (ANTXR cell adhesion molecule 1)
- ARSI (arylsulfatase family member I)
- BGN (biglycan)
- BMP1 (bone morphogenetic protein 1)
- C1QTNF5 (C1q and TNF related 5)
- C1R (complement C1r)
- CALU (calumenin)
- CAVIN1 (caveolae associated protein 1)
- CCN1 (cellular communication network factor 1)
- CCN2 (cellular communication network factor 2)
- CCN4 (cellular communication network factor 4)
- CD151 (CD151 molecule (Raph blood group))
- CD276 (CD276 molecule)
- CNOT12 (CCR4-NOT transcription complex subunit 12)
- COL12A1 (collagen type XII alpha 1 chain)
- COL16A1 (collagen type XVI alpha 1 chain)
- COL1A1 (collagen type I alpha 1 chain)
- COL1A2 (collagen type I alpha 2 chain)
- COL3A1 (collagen type III alpha 1 chain)
- COL4A1 (collagen type IV alpha 1 chain)
- COL4A2 (collagen type IV alpha 2 chain)
- COL5A1 (collagen type V alpha 1 chain)
- COL5A2 (collagen type V alpha 2 chain)
- COL6A1 (collagen type VI alpha 1 chain)
- COL6A2 (collagen type VI alpha 2 chain)
- CPZ (carboxypeptidase Z)
- CREB3L1 (cAMP responsive element binding protein 3 like 1)
- CRTAP (cartilage associated protein)
- CSPG4 (chondroitin sulfate proteoglycan 4)
- DDR2 (discoidin domain receptor tyrosine kinase 2)
- EDNRA (endothelin receptor type A)
- EFEMP2 (EGF-like fibulin extracellular matrix protein 2)
- EHD2 (EH domain containing 2)
- EMILIN1 (elastin microfibril interfacer 1)
- FAM114A1 (family with sequence similarity 114 member A1)
- FBLIM1 (filamin binding LIM protein 1)
- FBN1 (fibrillin 1)
- FKBP10 (FKBP prolyl isomerase 10)
- FKBP9 (FKBP prolyl isomerase 9)
- FLNC (filamin C)
- FN1 (fibronectin 1)
- FSTL1 (follistatin like 1)
- GLI2 (GLI family zinc finger 2)
- GLT8D2 (glycosyltransferase 8 domain containing 2)
- GPC1 (glypican 1)
- GPX8 (glutathione peroxidase 8 (putative))
- HSPG2 (heparan sulfate proteoglycan 2)
- HTRA1 (HtrA serine peptidase 1)
- IGFBP4 (insulin like growth factor binding protein 4)
- IGFBP6 (insulin like growth factor binding protein 6)
- ISLR (immunoglobulin superfamily containing leucine rich repeat)
- KANK2 (KN motif and ankyrin repeat domains 2)
- KDELR3 (KDEL endoplasmic reticulum protein retention receptor 3)
- KIRREL1 (kirre like nephrin family adhesion molecule 1)
- LAMB1 (laminin subunit beta 1)
- LAMB2 (laminin subunit beta 2)
- LOX (lysyl oxidase)
- LOXL1 (lysyl oxidase like 1)
- LOXL2 (lysyl oxidase like 2)
- LRRC15 (leucine rich repeat containing 15)
- LUM (lumican)
- MFAP2 (microfibril associated protein 2)
- MFGE8 (milk fat globule EGF and factor V/VIII domain containing)
- MMP14 (matrix metallopeptidase 14)
- MMP2 (matrix metallopeptidase 2)
- MRC2 (mannose receptor C-type 2)
- MRGPRF (MAS related GPR family member F)
- MXRA8 (matrix remodeling associated 8)
- NFATC4 (nuclear factor of activated T cells 4)
- NID2 (nidogen 2)
- NNMT (nicotinamide N-methyltransferase)
- OLFML3 (olfactomedin like 3)
- P3H1 (prolyl 3-hydroxylase 1)
- P3H3 (prolyl 3-hydroxylase 3)
- PARVA (parvin alpha)
- PCDH18 (protocadherin 18)
- PCOLCE (procollagen C-endopeptidase enhancer)
- PLOD1 (procollagen-lysine,2-oxoglutarate 5-dioxygenase 1)
- POSTN (periostin)
- PPIB (peptidylprolyl isomerase B)
- PPIC (peptidylprolyl isomerase C)
- PXDN (peroxidasin)
- RCN1 (reticulocalbin 1)
- RHBDF1 (rhomboid 5 homolog 1)
- SCARF2 (scavenger receptor class F member 2)
- SERPINF1 (serpin family F member 1)
- SERPINH1 (serpin family H member 1)
- SIX5 (SIX homeobox 5)
- SNAI2 (snail family transcriptional repressor 2)
- SRPX (sushi repeat containing protein X-linked)
- SRPX2 (sushi repeat containing protein X-linked 2)
- SSC5D (scavenger receptor cysteine rich family member with 5 domains)
- SYDE1 (synapse defective Rho GTPase activating protein 1)
- TAGLN (transgelin)
- TEAD2 (TEA domain transcription factor 2)
- TEAD3 (TEA domain transcription factor 3)
- TGFB1I1 (transforming growth factor beta 1 induced transcript 1)
- THBS2 (thrombospondin 2)
- TPM2 (tropomyosin 2)
- TWIST2 (twist family bHLH transcription factor 2)
- VASN (vasorin)
- WNT1 (Wnt family member 1)
